Organism: Homo sapiens
Source: Enrichr library Orphanet Augmented 2021
Set type: genes associated with a disease
Resource: http://www.orphadata.org/

Genes (101):
PPM1A, DDX6, USP7, ZKSCAN8, RCOR3, OTUD4, AFF4, NR2C2, ATXN7, HAPSTR1, ATG2B, DDX3X, SON, PUM2, YTHDC2, ATXN1L, STRN, RANBP9, ELK4, RBM33, ZFC3H1, SMCR8, KPNA4, ZC3H11A, KIAA0232,
RNF169, ARIH1, CDK13, CHD2, SEC24B, RCOR1, EPG5, KAT6A, PTPN12, TAOK1, PICALM, AGO4, ROCK1, HIPK1, RALGAPB, USP25, RICTOR, USP24, PSME4, RYBP, MED13, OSBPL8, WDR26, KDM2A, UBXN7,
XRN1, SPOPL, UBP1, TAF1, TAB3, TAB2, UBR5, GNA13, AP1G1, ERBIN, ARFGEF1, BOD1L1, ASXL2, EPC2, MBTD1, PCF11, ATP11B, BLTP1, ZZEF1, EXOC8, SP3, UBR2, MSL1, FBXO11, MED13L,
ZBTB34, TASOR, TRAPPC8, ACAP2, SMG1, RIC1, SETX, TMEM131, OGT, NUFIP2, PIKFYVE, RC3H2, NIPBL, WAC, BRWD3, DYRK1A, WNK1, BRAF, SCYL2, FBXW2, USP34, TRIP12, PURB, MARF1, MYSM1,
UBN2

Gene set: Intellectual disability-seizures-abnormal gait-facial dysmorphism syndrome ORPHA:513456
